vesicle fusion to plasma membrane
Gallus gallus, Gene Ontology annotations

Fusion of the membrane of a vesicle with the plasma membrane, thereby releasing its contents into the extracellular space.

Identifier: GO:0099500
Parent terms: is a vesicle fusion; is a exocytic process
Child terms with annotated genes: synaptic vesicle fusion to presynaptic active zone membrane (4)
Aspect: biological process
Evidence codes: IEA electronic annotation

Genes annotated directly (3):
- MYH10 (myosin, heavy chain 10, non-muscle): involved in, IEA
- MYH9 (myosin, heavy chain 9, non-muscle): involved in, IEA
- STX11 (syntaxin 11): involved in, IEA

Further genes annotated to more specific terms (3):
SNAP25 SNAP29 STX19
